GO term: monosaccharide transmembrane transport
Species: Saccharomyces cerevisiae S288C
Database: Gene Ontology annotations
Description: The process in which a monosaccharide is transported across a lipid bilayer, from one side of a membrane to the other. Monosaccharides are the simplest carbohydrates; they are polyhydric alcohols containing either an aldehyde or a keto group and between three to ten or more carbon atoms. They form the constitutional repeating units of oligo- and polysaccharides.
Identifier: GO:0015749
Parent terms: is a carbohydrate transmembrane transport
Child terms with annotated genes: hexose transmembrane transport (24); pentose transmembrane transport (4)
Aspect: biological process
Evidence codes: IBA biological aspect of ancestor

Genes annotated directly (2):
- VPS73 (putative sugar transporter): involved in, IBA
- VVS1 (Vvs1p): involved in, IBA

Further genes annotated to more specific terms (22):
- HXT3 (hexose transporter HXT3)
- HXT6 (hexose transporter HXT6)
- HXT10 (hexose transporter HXT10)
- HXK1 (hexokinase 1)
- GAL2 (galactose permease GAL2)
- HXT13 (hexose transporter HXT13)
- HXT15 (hexose transporter HXT15)
- HXT11 (hexose transporter HXT11)
- HXT16 (hexose transporter HXT16)
- HXT9 (hexose transporter HXT9)
- GLK1 (glucokinase)
- HXT2 (hexose transporter HXT2)
- HXK2 (hexokinase 2)
- SNF3 (glucose sensor)
- HXT4 (hexose transporter HXT4)
- MTH1 (Mth1p)
- HXT8 (hexose transporter HXT8)
- HXT14 (Hxt14p)
- HXT1 (hexose transporter HXT1)
- HXT17 (hexose transporter HXT17)
- HXT5 (hexose transporter HXT5)
- HXT7 (hexose transporter HXT7)
